Organism: Caenorhabditis elegans
Source: WormEnrichr library GO Biological Process 2018
Set type: genes annotated to a Gene Ontology biological process

Genes (21):
psf-2 gen-1 sws-1 wrn-1 him-6 cdc-7 K02F3.12 xpg-1 mus-81 evl-18 rcq-5 nse-1 scc-2 brc-2 sld-5 hus-1 eme-1 brc-1 com-1 rpa-1 xpf-1

Gene set: double-strand break repair via homologous recombination (GO:0000724)
